Organism: Mus musculus
Source: Alliance of Genome Resources disease annotations
Evidence codes: IEA electronic annotation

Associated genes (1):
- Aff2 (AF4/FMR2 family, member 2): implicated via orthology, IEA based on AFF2 (Hsa)

Disease: X-linked intellectual developmental disorder 109
A syndromic X-linked intellectual disability characterized by mildly to moderately impaired intellectual development associated with learning difficulties, communication deficits, attention problems, hyperactivity, and autistic behavior and that has material basis in disruption of the FMR2 gene (AFF2), either by expansion of a CCG repeat in the 5-prime untranslated region or by deletion.
Identifier: DOID:0080984
Synonyms: AFF2-related condition; fragile site on chromosome Xq28; fragile XE syndrome; FRAXE; FRAXE mental retardation syndrome; FRAXE syndrome
Parent terms: is a syndromic X-linked intellectual disability; is a X-linked recessive disease; is a fragile X syndrome
